# brain inflammation

Organism: Mus musculus
Source: Mouse Genome Informatics, Mammalian Phenotype annotations of single-gene genotypes

local accumulation of fluid, plasma proteins, and leukocytes in the brain

Genes whose perturbation gives this phenotype (27):
- Acbd5 (acyl-Coenzyme A binding domain containing 5): Acbd5<tm1a(EUCOMM)Wtsi>/Acbd5<tm1a(EUCOMM)Wtsi> PMID:33244184
- Bcas1 (brain enriched myelin associated protein 1): Bcas1<tm1Himo>/Bcas1<tm1Himo> PMID:28230289
- C3 (complement component 3): C3<tm1Crr>/C3<tm1Crr> PMID:16778128
- C9orf72 (C9orf72, member of C9orf72-SMCR8 complex): C9orf72<tm1.1Eggn>/C9orf72<tm1.1Eggn> PMID:27412785
- Cd28 (CD28 antigen): Cd28<tm1Mak>/Cd28<tm1Mak> PMID:10477557
- Cd4 (CD4 antigen): Cd4<tm1Mak>/Cd4<tm1Mak> PMID:9696828
- Cx3cr1 (C-X3-C motif chemokine receptor 1): Cx3cr1<tm1Litt>/Cx3cr1<tm1Litt> PMID:16675847
- Ebi3 (Epstein-Barr virus induced gene 3): Ebi3<Gt716Lex>/Ebi3<Gt716Lex> PMID:23102608
- Fas (Fas cell surface death receptor): Fas<lpr>/Fas<lpr> PMID:9736651
- Fasl (Fas ligand): Fasl<gld>/Fasl<gld> PMID:9736651
- Flvcr2 (feline leukemia virus subgroup C cellular receptor 2): Flvcr2<tm1.2Tda>/Flvcr2<tm1.2Tda> PMID:32369453
- Fxn (frataxin): Fxn<tm1Mkn>/Fxn<tm1Pand> PMID:25104852
- Galt (galactose-1-phosphate uridyl transferase): Galt<Gt(E285B04)Wrst>/Galt<Gt(E285B04)Wrst> PMID:24549051
- Gnptab (N-acetylglucosamine-1-phosphate transferase, alpha and beta subunits): Gnptab<nym>/Gnptab<nym> PMID:25107912
- Ifit1 (interferon-induced protein with tetratricopeptide repeats 1): Ifit1<tm1(KOMP)Vlcg>/Ifit1<tm1(KOMP)Vlcg> PMID:24198415
- Il6 (interleukin 6): Il6<tm1Mur>/Il6<tm1Mur> PMID:9169772
- Lancl1 (LanC (bacterial lantibiotic synthetase component C)-like 1): Lancl1<tm1.1Pfw>/Lancl1<tm1.1Pfw> PMID:25158856
- Lgals3 (lectin, galactose binding, soluble 3): Lgals3<tm1Ftl>/Lgals3<tm1Ftl> PMID:16723706
- Malat1 (metastasis associated lung adenocarcinoma transcript 1 (non-coding RNA)): Malat1<tm1.2Dlsp>/Malat1<tm1.2Dlsp> PMID:28093478
- Mavs (mitochondrial antiviral signaling protein): Mavs<tm1Aki>/Mavs<tm1Aki> PMID:20140199
- Mgat5b (mannoside acetylglucosaminyltransferase 5, isoenzyme B): Mgat5b<tm1Nta>/Mgat5b<tm1Nta> PMID:23761899
- Mmp2 (matrix metallopeptidase 2): Mmp2<tm1Ito>/Mmp2<tm1Ito> PMID:15522913
- Ppt1 (palmitoyl-protein thioesterase 1): Ppt1<tm1Aj>/Ppt1<tm1Aj> PMID:15649713; Ppt1<tm1Hof>/Ppt1<tm1Hof> PMID:22031903
- Prf1 (perforin 1 (pore forming protein)): Prf1<tm1Sdz>/Prf1<tm1Sdz> PMID:15069016
- Ptgdr (prostaglandin D receptor): Ptgdr<tm1Sna>/Ptgdr<tm1Sna> PMID:28630327
- Slc33a1 (solute carrier family 33 (acetyl-CoA transporter), member 1): Slc33a1<tm1.1Lpu>/Slc33a1<+> PMID:24828632
- Tgfb1 (transforming growth factor, beta 1): Tgfb1<tm1Doe>/Tgfb1<tm1Doe> PMID:1436033

Identifier: MP:0001847
Synonyms: encephalitis
Parent terms: is a CNS inflammation; is a abnormal brain physiology
